RTN4
Homo sapiens, miEAA, miRTarBase mature

microRNAs (31):
- hsa-miR-101-3p
- hsa-miR-1272
- hsa-miR-132-3p
- hsa-miR-148b-3p
- hsa-miR-15a-5p
- hsa-miR-15b-5p
- hsa-miR-16-5p
- hsa-miR-183-5p
- hsa-miR-195-5p
- hsa-miR-21-5p
- hsa-miR-30c-5p
- hsa-miR-3148
- hsa-miR-320a-3p
- hsa-miR-338-5p
- hsa-miR-33a-5p
- hsa-miR-34a-5p
- hsa-miR-376c-3p
- hsa-miR-424-5p
- hsa-miR-4330
- hsa-miR-4426
- hsa-miR-4496
- hsa-miR-4524a-5p
- hsa-miR-4524b-5p
- hsa-miR-4643
- hsa-miR-4647
- hsa-miR-4662b
- hsa-miR-497-5p
- hsa-miR-503-5p
- hsa-miR-605-5p
- hsa-miR-646
- hsa-miR-6838-5p
